# CHCHD7

Organism: Homo sapiens
Source: miEAA, miRTarBase mature

microRNAs (11):
- hsa-miR-302b-5p
- hsa-miR-181d-5p
- hsa-miR-302d-5p
- hsa-miR-124-3p
- hsa-miR-181a-5p
- hsa-miR-302c-5p
- hsa-miR-129-1-3p
- hsa-miR-4282
- hsa-miR-181c-5p
- hsa-miR-129-2-3p
- hsa-miR-181b-5p
